Organism: Homo sapiens
Source: Harmonizome
Gene-disease associations curated from genetic association studies

dysmenorrhea;: CYP1A1
  Pain during menstruation that interferes with daily activities. (Human Phenotype Ontology, HP_0100607)
gastroesophageal reflux disease: CYP2C19
  Retrograde flow of gastric juice (GASTRIC ACID) and/or duodenal contents (BILE ACIDS; PANCREATIC JUICE) into the distal ESOPHAGUS, commonly due to incompetence of the LOWER ESOPHAGEAL SPHINCTER. (Experimental Factor Ontology, EFO_0003948)
polycythemia; polycythemia vera: JAK2
  disease cluster belonging to disease group unknown (Genetic Association Database)
folate; homocystinuria: MTHFR, TYMS
  disease cluster belonging to disease group metabolic (Genetic Association Database)
brain injuries; seizures: APOE
  disease cluster belonging to disease group neurological (Genetic Association Database)
odontogenesis: EDA, IGF2BP1, MSRB3, RAD51B
  The process whose specific outcome is the progression of a tooth or teeth over time, from formation to the mature structure(s). A tooth is any hard bony, calcareous, or chitinous organ found in the mouth or pharynx of an animal and used in procuring or masticating food. (Gene Ontology, GO_0042476)
dermatomyositis; polymyositis: IGHG1, IGHG2, IGKC
  disease cluster belonging to disease group immune (Genetic Association Database)
hypobetalipoproteinemia: APOB
dermatomyositis; neoplasms; polymyositis: HLA-DRB1
  disease cluster belonging to disease group immune (Genetic Association Database)
schistosoma mansoni: IFNG, IL13, IL4
  disease cluster belonging to disease group infection (Genetic Association Database)
londness dependence: SLC6A4
  disease cluster belonging to disease group other (Genetic Association Database)
appetite: MC4R
optic nerve: LRP1B, MYPN
  The optic nerve is the nerve that connects the eye to the brain and carries the impulses formed by the retina to the visual cortex of the brain. (BRENDA Tissue and Enzyme Source Ontology, BTO_0000966)
losartan oxidation: CYP2C9
  disease cluster belonging to disease group pharmacogenomic (Genetic Association Database)
dupuytren's contracture: TGFB1
neonatal sepsis: NOD2
  disease cluster belonging to disease group infection (Genetic Association Database)
hepcidin: HFE
galactosemia: GALT
  A carbohydrate metabolic disorder that involves a defect in galactose metabolism resulting in toxic levels of galactose 1-phosphate in various tissues. (Human Disease Ontology, DOID_9870)
leukopenia: ALPK1, MCPH1
  decrease in no. of leukocytes (Experimental Factor Ontology, EFO_0004233)
repaglinide pharmacology: CYP2C8
  disease cluster belonging to disease group pharmacogenomic (Genetic Association Database)
hepatosplenic schistosomiasis japonica: HLA-DPA1, HLA-DQA1, HLA-DQB1, HLA-DRB1
  disease cluster belonging to disease group infection (Genetic Association Database)
colonic neoplasms; constipation: MTHFR
  disease cluster belonging to disease group cancer (Genetic Association Database)
vestibular neuronitis: NR4A2
  A inner ear infectious disease caused by a viral infection which involves inflammation of the vestibular nerve. It usually results as a complication of an upper respiratory infection. This causes sudden and severe vertigo, nausea and vomiting. Auditory symptoms are usually absent. (Human Disease Ontology, DOID_12683)
socioeconomic status: DRD4, SLC6A4
  disease cluster belonging to disease group unknown (Genetic Association Database)
manic depressive illness: TH
  disease cluster belonging to disease group psych (Genetic Association Database)
longer telomeres at low folate nutritional status: MTHFR
  disease cluster belonging to disease group unknown (Genetic Association Database)
supernumerary teeth, alopecia: SP6
  disease cluster belonging to disease group developmental (Genetic Association Database)
placental malaria: FCGR2A
  disease cluster belonging to disease group infection (Genetic Association Database)
metformin: C11orf65
  A member of the class of guanidines that is the 1,1-dimethyl derivative of biguanide. (Chemical Entities of Biological Interest Ontology, CHEBI_6801)
uveal melanoma: BRCA2, CDKN2A, CDKN2B
  A uveal cancer that has_material_basis_in uvea pigment cells. (Human Disease Ontology, DOID_6039)

Collection: GAD Gene-Disease Associations
